Gene set: cytoplasm
Species: Homo sapiens
Database: Harmonizome dataset GeneRIF Biological Term Annotations
Description: All of the contents of a cell excluding the plasma membrane and nucleus, but including other subcellular structures. (Gene Ontology, GO_0005737)
Set type: biological term
Association: gene-biological term associations from literature-supported statements describing functions of genes
Measurement: association by literature curation

Genes (596):
CCNG1, ADORA1, TLE5, HNRNPL, EIF2AK2, COP1, POMP, RNF181, USP1, TRPV6, JUP, PTEN, NIN, PARK7, NME1, YBX1, BIRC5, RICTOR, ERBB4, PDPK1, SET, SLC67A1-AS, HNRNPD, MAPK4, BCL2,
TOP3B, WT1, HIPK2, RNF112, KANK2, LRP2BP, GAK, AURKA, SLC8A1, SIRT6, LIN28A, CRYAA, GPC3, HDAC8, RELA, TNFRSF10B, DROSHA, MUC1, CCNT1, DAXX, PDX1, FOS, UCA1, ADIPOR2, BFAR,
AGTR1, MAPK1, SSB, BMAL1, LPP, LGALS8, GEMIN2, TRIM41, PTRH2, RPS6, GRIA2, DNMT3A, PHLPP1, BRCA1, TMEM8B, MAPK12, GNA13, ATXN7, RUNX1, BAX, BSG, CDKN1A, AGPAT3, ADAR, NELFA,
PAX6, EIF1AX, NFKB2, SMN1, ADIPOR1, TLR4, DCP2, DNAJB2, FADD, INSR, MET, GJA1, PRKCI, HSPA1A, IFNA1, PROM1, ANO2, MAPK8, EZR, ATOX1, DIABLO, DNAH1, MSH2, TNF, TNFRSF12A,
TSC22D3, ESR1, CDKN2A, LAMB1, MAPKAPK3, SORT1, AKT1, UBA5, MYC, NUP214, EP300, GSN, NGFR, YWHAE, HSF1, NR4A1, RPS6KA1, HMGA1, APOBEC3G, CRY1, CASS4, CCR2, STAT3, CXCL16, MPO,
MDM2, PTK2B, GLUD1, XBP1, PAGE4, TRO, XPC, ECD, AKAP12, SERPINB5, HMGB1, PHLDA1, ESR2, E2F1, TRADD, S100A4, SSH1, HDAC6, CLOCK, TIA1, SLC46A1, BDNF, TNPO3, RRM2, SMC3,
DDX1, ADORA3, TRAF3IP3, CDK4, IL15, KLF4, TWIST1, PRTN3, MAPT, PEA15, CAV1, F13A1, CDK9, EXOSC5, CIAPIN1, MX1, SLC30A4, PRDX3, PLAU, CTNNA1, CRYAB, RBL2, PABPC1, CYCS, RPS3,
AP2A1, NET1, KCNIP3, SMAD4, ERCC1, EPHB4, DIS3L, PRL, BIRC2, HSPB1, CACNB3, RHOA, MAP1LC3A, ANG, PPIP5K1, MACC1, SRSF3, TRIM21, LMTK2, NPM1, ERBB3, EIF3K, CASP8, PINK1, CDK1,
IFI16, NOAZFP, FLNC, MIF, PTTG1, SIGMAR1, CLEC7A, MAPK3, PTHLH, CRBN, SULT2B1, ALDH16A1, GZMB, PRDM2, ALCAM, AGAP2, EGF, BCLAF1, NTRK2, LATS1, IKBKG, AHCY, PER1, SSTR5, B4GALT1,
KLF5, CTSB, SRC, RPAP3, AKAP8, NF1, SLC2A4RG, PRPF8, MT-TM, NELFB, CDKN1B, SCRIB, MMP9, ATXN3, HSPA6, DVL1, ILF3, CD44, NOL3, CD28, CCNE1, BRD7, KPNA2, POLR2A, ANXA6,
PGR, FTH1, NR3C1, ERCC4, DNMT1, LZTFL1, TFRC, TRIM5, PRMT1, PAK1, PHGDH, NELFE, MIR223, GNLY, TASP1, EIF4EBP3, ATP2B1, BNIP3, SLC39A7, UPF3A, TGS1, PTPA, SENP1, PRKCZ, APOBEC3H,
ZNF148, BRCA2, MAP2, FST, PER3, SLC16A7, GDPD1, LIN54, CXCL9, CYP3A4, MSLN, HSH2D, WWOX, NCK1, KPNA1, ATP1B2, CLCN1, ARRB1, PLEKHO1, VPS39, IRF2BP1, SPATA18, TP53, PODXL, TAC1,
ENDOV, ADCYAP1, PER2, DUSP10, RGS22, TIAL1, MYCN, YAP1, XRCC6, GJB2, DHCR24, TUBG1, UPF1, FOXF1, GSTP1, CTNNBIP1, HTRA2, IGFBP5, KRT18, CCND1, UBC, ACTL6A, FOXO3, CINP, HNRNPA1,
CD40, PATL1, DICER1, CTNND1, VEGFA, ARF6, BRAP, DUSP5, VTCN1, CCNB1, STS, BMI1, CD1D, EIF4E, RECQL4, ELF3, MIR200C, MAPK14, SLC16A4, HSPA4, MLH1, ELAVL1, FXR1, BLTP2, USF1,
RALA, LIMS1, RAN, XRCC5, ECT2, SLC26A4, ANXA1, GPX4, MEN1, PSEN1, FXN, SLC16A1, ITPR3, FMR1, THRA, UPF3B, PRDX2, VEGFC, DEFB1, CASC3, PARN, GSK3B, XPO1, WDR48, BAK1,
RETN, BIRC6, STAT5B, PLA2G4A, KPNA4, TERT, SEM1, GPER1, GPHN, ID2, MLXIP, LGALS3, MALAT1, SPATS2L, CRY2, NFKB1, RARRES2, HOXA9, GHSR, TXN2, CACNA1A, UBE2E1, PAGR1, PML, GRM5,
HTT, ZNF395, RUNX3, CDR2, TRIP12, AVPR2, NCF2, YWHAH, ENG, ATM, HDAC7, FAS, DNAAF2, XPO5, SRPK1, IPO7, STAT5A, SNUPN, MUTYH, PRKN, MYCBP, KEAP1, TP73, SETX, CDH1,
DUSP6, SH3D19, IL17RD, FOSL1, SMAD2, HDGF, DYRK1A, ALOX5, AICDA, MVP, RPLP0, ZYX, MACROD1, IGF1R, ARHGEF25, TGOLN2, CCND3, CPEB1, DIO2, SERPINB6, ANP32CP, ARHGDIA, FOXP2, NKRF, SPG21,
ZFP36, MLX, ANO3, YY1, CCNH, KIF5B, BHLHE40, TPM4, TP63, PTOV1, SERPINA5, PTPN6, APC, CREB1, TARDBP, NES, SEH1L, HSPA8, GFER, TXN, TK2, FAP, CALD1, ID1, HHLA2,
PTGS2, RPLP1, IL18, FUS, TNFRSF10A, CDK7, AKAP1, CDK2, RBFOX3, TMEM97, FASLG, FOXA2, LASP1, CTNNB1, SPP1, CDC25C, CNP, BSND, MCOLN1, IL17A, KCTD5, IL6, FOXO1, NUCLEOLIN, CCN4,
RETNLB, ADGRB1, PLK1, CALR, ING1, NFKBIA, ERBB2, TRPV1, RPS6KC1, PRNP, CBX5, PDGFRA, STAR, HPSE, AR, MTA1, SERPINB1, DTNA, ADD1, PELP1, UPF2, CDC25A, AS3MT, LVRN, NCOR1,
REST, ABL1, FABP7, PECAM1, PA2G4, NOS1, BNIP3L, CCNA2, DDX20, FKBP5, FSTL3, MTF1, COPS5, ZBTB16, S100A8, IL1R1, BTBD6, LTB4R, NUP98, IL2, S100A9, EGFR, PTK2, MAP3K5, SSTR4,
SARS1, SBDS, ITGB1BP1, UHMK1, UBE2D1, TACC1, IGF2BP1, TGFB1, NELFCD, ATG9A, SNCA, SLC5A5, AXIN1, TCF7L2, CFTR, NFE2L2, APOBEC3B, SRSF7, BCL2L1, G6PC3, IL6R, KLF1, IFIH1, CASP3, SIRT1,
FOXM1, MTA2, CKAP4, MBNL1, TGM3, PRKCQ, NDN, MT-CYB, NUP153, SLC38A1, CHKA, PIWIL1, VCP, HSP90AA1, TOLLIP, CLIC1, INS, RPLP2, PHB1, NEWENTRY, RIGI
